# bosutinib

Organism: Homo sapiens
Source: Harmonizome dataset CTD Gene-Chemical Interactions
Set type: chemical
Association: gene-chemical associations by manual literature curation
Measurement: association by literature curation

Genes (17):
ABL1, AKT1, CCND1, CCND3, CDC25A, CDH1, CDK2, CDKN1A, CDKN1B, CSK, CTNNB1, EGFR, ERBB2, FGR, LYN, SRC, TCF4

Link: http://ctdbase.org/detail.go?type=chem&acc=C471992
